Kleefstra syndrome
Mus musculus, Alliance of Genome Resources disease annotations

A syndrome that is characterized by developmental delay and intellectual disability, severely limited or absent speech, and weak muscle tone.

Identifier: DOID:0080597
Parent terms: is a intellectual disability; is a congenital heart disease; is a syndrome; is a Craniofacial Abnormalities
Child terms with annotated genes: Kleefstra syndrome 1 (2); Kleefstra syndrome 2 (2)
Evidence codes: IEA electronic annotation

Associated genes (1):
- Ehmt1 (euchromatic histone methyltransferase 1): implicated via orthology, IEA based on EHMT1 (Hsa)

Further genes annotated to more specific terms (3):
Ehmt2 Kmt2c Kmt2d
